Organism: Homo sapiens
Source: DGIdb

Targets (7):
- HTR2B (5-hydroxytryptamine receptor 2B): agonist, inhibitor; GuideToPharmacology
- ADRB1 (adrenoceptor beta 1): agonist, inhibitor; ChEMBL, DTC, GuideToPharmacology, TEND, TTD, TdgClinicalTrial
- ADRB2 (adrenoceptor beta 2): agonist, inhibitor; ChEMBL, DTC, GuideToPharmacology, PharmGKB, TEND, TdgClinicalTrial
- ADRB3 (adrenoceptor beta 3): inhibitor; GuideToPharmacology
- GLA (galactosidase alpha): DTC
- HTR2A (5-hydroxytryptamine receptor 2A): agonist, inhibitor; GuideToPharmacology
- HTR1A (5-hydroxytryptamine receptor 1A): inhibitor; GuideToPharmacology

Compound: PINDOLOL
